Set: Hepatoerythropoietic porphyria
Species: Homo sapiens
Database: Enrichr library Rare Diseases AutoRIF ARCHS4 Predictions
Set type: genes associated with a disease
Resource: https://amp.pharm.mssm.edu/geneshot/

Genes (200):
A1BG, A1CF, AADAC, ABCB10, ABCC6, ABCG5, ABCG8, ABHD14B, ACADS, ACE, ACE2, ACOX2, ACSL5, ACSM5, ACY1, ADI1, AGXT, AHSP, AKR1C3, AKR7A3, ALAD, ALDOB, AMBP, AMN, ANG,
ANK1, ANKRD9, ANPEP, AOC1, APOA4, APOA5, APOBEC1, APOC1, APOC3, APOC4-APOC2, ARG1, ASL, BLVRB, BTNL3, BTNL8, C11orf86, C17orf78, C1orf115, C2, C8A, CAT, CCL15-CCL14, CDHR2, CDHR5, CES2,
CHP2, CIDEB, CLCA1, CLDN15, CLRN3, CMBL, CPB2, CREB3L3, CUBN, CYB5A, CYP2C18, CYP2C9, CYP2D6, CYP2J2, CYP4F12, CYP4F2, DCAF11, DGAT1, DHRS11, DPEP1, DPP4, DPYS, ENPEP, ENTPD5, ENTPD8,
EPB42, ERFE, ERMAP, F2, FABP2, FABP6, FHDC1, FMO5, G6PC1, GBA3, GLYCTK, GPT, GUCA2A, GUCA2B, GUCY2C, GYPA, HAAO, HBBP1, HBD, HBM, HEMGN, HNF4A, HNF4G, HPR, HPS1,
HSD17B11, HSD17B6, IFIT1B, ITIH1, ITLN2, KEL, KHK, KLF1, KNG1, MALRD1, MAOA, MAT1A, MEP1A, MEP1B, MLXIPL, MOGAT2, MPP1, MPST, MS4A10, MST1, MTTP, MUC17, MYO1A, NAALADL1, NAT2,
NATD1, NFE2, NR1H4, NR1I2, OAT, ORM2, OSBP2, OTC, PAH, PBLD, PCK1, PCK2, PEPD, PKLR, PLA2G12B, PLB1, PLG, PLS1, PRAP1, PROC, PTPRH, RAB3IL1, RBP2, REEP6, RHAG,
RP11-400G3.5, SCIN, SCP2, SEC16B, SELENOP, SERPINC1, SI, SLC10A2, SLC13A1, SLC13A2, SLC15A1, SLC17A4, SLC23A1, SLC28A1, SLC2A2, SLC39A5, SLC3A1, SLC40A1, SLC46A3, SLC51B, SLC5A1, SLC5A12, SLC5A9, SLC6A19, SLC7A9,
SLCO2B1, SMIM24, SPTA1, SPTB, SULT1A2, TAL1, TFR2, TFRC, TKFC, TLCD4, TM4SF20, TM4SF5, TMBIM1, TMEM176A, TMEM253, TMEM82, TMIGD1, TRIM10, TSPO2, TUBAL3, UGT1A1, UGT2A3, UGT2B7, VIL1, XPNPEP2
